Organism: Escherichia coli K-12
Source: Gene Ontology annotations
Aspect: biological process
Evidence codes: IBA biological aspect of ancestor; IEA electronic annotation; IMP mutant phenotype

Genes annotated directly (2):
- dadA (D-amino acid dehydrogenase): involved in, IMP PMID:6113535; IBA; IEA
- hinT (purine nucleoside phosphoramidase): acts upstream of positive effect, IMP PMID:21754980 | involved in, IBA

GO term: D-alanine catabolic process
The chemical reactions and pathways resulting in the breakdown of D-alanine.
Identifier: GO:0055130
Synonyms: (2R)-2-aminopropanoic acid catabolic process
Parent terms: is a D-amino acid catabolic process
